# ETHIONAMIDE

Organism: Homo sapiens
Source: Probes & Drugs

Targets (6):
- KATG: other
- POLB (DNA polymerase beta): biochemical pActivity 4.2
- INHA (inhibin subunit alpha): inhibitor; drug target
- NFE2L2 (NFE2 like bZIP transcription factor 2): inhibitor
- PPO2: biochemical pActivity 5.4
- CYP1A2 (cytochrome P450 family 1 subfamily A member 2): biochemical pActivity 4.9
